Organism: Homo sapiens
Source: MSigDB 2026.2.Hs, GO cellular component

Members (326):
PIK3C3, POLD1, POLR2K, POLR2F, TUFT1, POLD4, CDK3, AKAP4, CTR9, MMS19, CCNA1, PIK3CA, CDK7, TADA3, TAF11L2, PIK3CB, PRKAB2, CRCP, CSNK2A2, TAB1, TAF8, CDK5R1, PAF1, AZI2, POLR2H,
SMG1, TGFB3, PHKG2, CCNJL, TAF9B, POLE, IGF1R, KAT2A, RAF1, PRKAA2, ZNFX1, IKBKE, UGT3A1, PIK3CD, PRKAR1A, TBKBP1, CCNL1, MAD2L2, TAF4B, STING1, ERCC2, GTF2H2, CCNE2, CSNK2B, POLR3H,
TAF4, PHKG1, POLR2I, CCNA2, VAC14, CCNQ, CDK1, SESN2, CDK9, GTF2A2, PFKP, CCNI2, TRRAP, GNPTAB, TRAF3, CCND3, PRPS1L1, AMHR2, POLD3, ATG13, POLR1E, TGFB1, CDK10, PFKFB1, POLR2A,
CDK2, CHUK, TAF9, POLR3F, POLR3E, ATXN7L3, POLR2J, GTF2E1, TERT, TAF12, KRAS, SMG9, PRKCI, POLA2, PRKACA, CCNG1, CDK12, IFIT5, PRIM2, CCNB3, USP22, CSNK2A1, PIKFYVE, STK11, POLE3,
HAS1, CCNJ, CDKN1A, PHKA2, HAS2, GTF2H4, TAF7, POLR1C, CCNB1, PRKAR1B, AKAP14, PIK3CG, TAF11L3, ACVR2B, POLR1A, CCNE1, TAF6L, IRAK2, CDK18, POLA1, SMCR8, TAF5, PEX2, PRKAG3, PYCARD,
TAF1, CDK17, POLE4, C9orf72, TAF11L14, TAF13, TGFBR2, GTF2F2, TBK1, TAF11L6, CCNH, POLR2G, TAF11, TGFBR1, PFKFB2, SKIC8, CDC7, PRKAB1, CDK15, PRKDC, MED13, PRKACG, MCM3, GMPPA, MAP3K5,
ACVR2A, GTF2A1, CDK16, ERN1, CSNK2A3, NEK10, IRAK1, CCNB2, GTF2E2, CDK13, PIK3R4, TAF11L7, CCND2, CDK6, TAF11L4, CNPPD1, PIK3R3, POLR2D, GTF2H5, EXT1, BECN1, INSR, ENY2, CDC73, CDK11B,
FIG4, CDK5, BECN2, CDK4, CKS2, ERC1, TAF11L9, SNW1, PRKAG2, CAB39, TENT2, HAS3, TAB3, POLR2E, TAF11L10, POLR2L, MNAT1, ATG101, GTF2B, POLR3G, POLE2, PIK3R1, EXT2, XRCC6, TAF6,
TAF11L12, NRBF2, TBPL1, RB1CC1, PRPS1, CCNO, POLR3C, UGT3A2, PARD3, INSRR, PFKM, CCNP, POLR1B, CCNC, IKBKG, POLR2C, PYDC1, PFKFB3, POLR1G, ALG14, TAF2, CDK8, TAF1L, CKS1B, CCNG2,
PIK3R6, POLR1H, MED12, PKLR, DBF4, TBC1D5, POLR2M, PRKAR2A, DAPK1, DBF4B, CHRAC1, TCEA1, INS, POLR1D, RB1, SMG8, POLR3A, CCNK, PRKAR2B, POLR2B, CCNT2, TAF5L, AMH, IRS1, GMPPB,
PRKX, UVRAG, TAF7L, CCNI, ULK1, PHKB, POLG, XRCC5, POLRMT, GTF2H2C_2, IKBKB, ACVR1C, CCNL2, ALG13, CCND1, RTF1, PHKA1, POLR1F, TAF3, STRADA, ATG14, GTF2H3, PFKL, STRADB, CDKN2D,
ATXN7, PSG9, TAF10, ZBTB7A, POLR2J2, IRAK4, SUPT3H, TAB2, ERCC3, REV3L, CDK19, GTF2A1L, CDK14, PIK3R2, POLR3GL, CDK5R2, GTF2H2C, GTF2H1, TANK, CCNY, POLR2J3, LEO1, CDK11A, PARD6A, POLR3B,
ACVR1B, BCCIP, CCNF, PIK3R5, CCNT1, PRIM1, PCNA, GTF2F1, GNPTG, PRKACB, MYZAP, POLD2, TRIM40, TBP, MAP3K7, TAF11L13, TAF11L8, TAF11L11, ACVR1, PRKAG1, POLG2, POLR3D, MYD88, POLR3K, LAS1L,
PRKAA1

Gene set: GOCC_TRANSFERASE_COMPLEX_TRANSFERRING_PHOSPHORUS_CONTAINING_GROUPS
transferase complex, transferring phosphorus-containing groups
Exact source: GO:0061695
